regulation of receptor recycling
Canis lupus familiaris, Gene Ontology annotations

Any process that modulates the frequency, rate, or extent of receptor recycling.

Identifier: GO:0001919
Parent terms: is a regulation of signaling; is a regulation of macromolecule metabolic process
Regulates: regulates receptor recycling
Child terms with annotated genes: negative regulation of receptor recycling (3); positive regulation of receptor recycling (5)
Aspect: biological process
Evidence codes: IEA electronic annotation

Genes annotated directly (1):
- LAMTOR1 (late endosomal/lysosomal adaptor, MAPK and MTOR activator 1): involved in, IEA

Further genes annotated to more specific terms (8):
- AP1AR (adaptor related protein complex 1 associated regulatory protein)
- NSF (N-ethylmaleimide sensitive factor, vesicle fusing ATPase)
- OPTN (optineurin)
- POPDC1 (popeye domain cAMP effector 1)
- PSEN1 (presenilin 1)
- RAB29 (RAB29, member RAS oncogene family)
- SNCA (synuclein alpha)
- TRAT1 (T cell receptor associated transmembrane adaptor 1)
